Factor: MORC2 (MORC family CW-type zinc finger 2)
Organism: Homo sapiens
Source: GTRD 20.06
Method: at least one ChIP-seq meta-cluster of the factor in the promoter, -1000 to +100 bp from the transcription start site

Bound genes (2431):
AAR2, AARS1, AASDH, ABCA17P, ABCA3, ABCC4, ABCD3, ABCF1, ABHD13, ABHD16A, ABHD6, ABITRAM, ABRACL, ABT1, ABTB2, AC002470.1, AC003101.2, AC004542.1, AC004771.4, AC004854.2, AC005229.4, AC006116.9, AC007029.1, AC007663.3, AC007881.3,
AC008572.1, AC008686.1, AC008764.6, AC009133.4, AC009271.1, AC009403.2, AC010198.1, AC010326.3, AC010997.5, AC011477.3, AC011815.1, AC012313.7, AC012313.9, AC015802.4, AC015849.2, AC016738.1, AC018926.2, AC020910.5, AC020978.4, AC022364.1, AC022916.1, AC023347.1, AC034102.3, AC067930.1, AC068205.2,
AC068724.1, AC073263.2, AC073389.1, AC078846.1, AC079305.1, AC087388.1, AC090229.1, AC091271.1, AC091564.2, AC091965.1, AC092807.3, AC100778.3, AC103591.3, AC103952.1, AC112236.2, AC114956.3, AC115618.1, AC116021.1, AC118553.1, AC120024.1, AC133550.3, AC134349.1, AC135178.4, AC138207.4, AC139530.1,
AC142472.1, AC145285.3, AC233992.3, AC242426.2, AC242426.3, AC245052.1, ACADM, ACOT13, ACP2, ACSF3, ACTB, ACVR1B, ACVR2B-AS1, ADAMTSL4, ADAP2, ADAT2, ADCK5, ADK, ADNP, ADPGK, ADPRHL1, AF111167.1, AFF1, AFG2A, AFG3L2,
AGO3, AGPS, AGPS-DT, AHCY, AIFM2, AIMP2, AJUBA, AK6, AL021878.2, AL031665.2, AL034428.1, AL049796.1, AL109945.1, AL138831.2, AL158152.2, AL158211.3, AL158835.2, AL160313.1, AL162171.1, AL162386.2, AL162497.1, AL353708.1, AL353771.1, AL356310.1, AL357314.1,
AL358933.1, AL359711.2, AL359878.1, AL359915.1, AL391095.3, AL392046.1, AL596094.1, AL603839.1, AL732314.6, ALDH1B1, ALG10, ALG10B, ALG3, ALKBH2, AMACR, AMN1, AMOTL1, ANAPC13, ANAPC16, ANKRA2, ANKRD10, ANKRD11, ANKRD11-AS2, ANKRD13C-DT, ANKRD33B,
ANKRD36, ANKRD40, ANKRD42, ANKRD42-DT, ANKRD46, ANKS6, ANP32B, ANTKMT, ANXA2, AP000769.2, AP001160.3, AP001178.1, AP1G1, AP3S1, AP3S2, AP4B1, AP4M1, APC2, APOO, APRT, APTX, ARB2A, ARFGAP3, ARFIP2, ARHGAP1,
ARHGAP25, ARHGEF10, ARHGEF12, ARHGEF7, ARID2, ARIH1, ARL6IP4, ARMH3, ARPC5L, ARPP19, ARRDC3, ARRDC3-AS1, ARV1, ASAP1, ASB6, ASB7, ASCC1, ASCC3, ASF1A, ASPSCR1, ASS1, ASXL1, ATAD2, ATAT1, ATF3,
ATF4, ATF6, ATF6-DT, ATG12, ATG16L2, ATL2, ATL3, ATN1, ATOSA, ATP1B3, ATP5F1E, ATP5MC2, ATP5PB, ATP6V0E1, ATP6V1G1, ATP6V1H, ATXN2L, ATXN7L1, AURKAIP1, AZIN1, B3GALNT2, B3GALT4, B3GALT9, B3GAT3, B3GLCT,
B4GALT5, B4GALT7, BAG5, BAIAP2, BAIAP2-DT, BANF1, BANP, BARHL1, BASP1, BASP1-AS1, BCAR1, BCAR3, BCL10, BCL2L1, BCL7A, BCL7C, BCL9, BEND3, BEND6, BET1L, BHLHE40-AS1, BIRC2, BIRC6, BKGD, BLOC1S4,
BMS1, BMS1P4, BMS1P4-AGAP5, BNIP3, BOLA1, BPTF, BRCA1, BRD2, BRD9, BRIX1, BRWD1, BTG1, BTNL9, C10orf143, C10orf88, C10orf88B, C11orf68, C11orf98, C12orf56, C12orf57, C12orf76, C15orf40, C17orf100, C17orf75, C18orf32,
C19orf38, C19orf53, C1orf105, C1orf122, C1orf198, C1orf216, C1orf74, C2CD4C, C2CD5, C3orf52, C3orf70, C4orf36, C4orf46, C5orf22, C6orf47, C6orf62, C8orf82, C9, CAAP1, CACUL1, CAGE1, CALM1, CALM2, CALR, CAMK1G,
CAMKMT, CAMLG, CAMSAP1, CAP1P2, CAPN15, CAPNS1, CAPRIN1, CAPRIN2, CARHSP1, CARHSP1-DT, CARMIL1, CASC11, CASC3, CASC9, CASP2, CASP8, CATSPER2P1, CBLN3, CBR4, CBX3, CBX3P2, CBX4, CBX5, CCAR2, CCDC106,
CCDC127, CCDC174, CCDC18, CCDC30, CCDC57, CCDC59, CCDC6, CCDC77, CCDC82, CCDC88A, CCDC91, CCDC92B, CCDC97, CCN2, CCN5, CCNC, CCNDBP1, CCNI, CCNJ, CCNL1, CCT2, CCT4, CCT5, CD101-AS1, CD164,
CD68, CD99, CDC16, CDC37L1-DT, CDC42EP4, CDC42SE1, CDC42SE2, CDC73, CDCA7L, CDHR3, CDIP1, CDK10, CDK12, CDK13, CDK5R1, CDK5RAP1, CDK5RAP3, CDK7, CDK8, CDKL3, CDKN1B, CDKN2A, CDKN2AIP, CDKN2C, CDR2,
CDV3, CELF4, CENPBD1P, CENPP, CENPS, CENPS-CORT, CENPT, CEP126, CEP192, CEP290, CEP57, CEP63, CEPT1, CETN3, CETN3-AS1, CFL1, CHAC1, CHAF1A, CHAMP1, CHD9, CHEK1, CHERP, CHKA, CHMP3, CHMP4C,
CHMP6, CHP1, CHRAC1, CHTF8, CHTOP, CIAO1, CIAO3, CIRBP, CISD1, CIZ1, CLASP1, CLCN7, CLEC16A, CLHC1, CLIC1, CLN5, CLN6, CLPTM1L, CLTA, CLTC, CMBL, CMTR2, CNBD2, CNIH2, CNOT1,
CNOT11, CNOT2, CNOT4, CNOT6, COA1, COA7, COA8, COBL, COG2, COIL, COLGALT1, COMMD1, COMMD2, COMMD5, COPS2, COPS5, COPS7A, COPS7B, COQ8A, CORO7, COX17, COX20, COX4I1, COX7A2, COXFA4,
CPD, CPLANE1, CPNE1, CPNE8, CPSF1, CRBN, CRELD1, CREM, CRLS1, CROCCP2, CRYBG2, CSAD, CSE1L-DT, CSKMT, CSNK1D, CSNK1G2, CSPP1, CSRP1, CSRP1-AS1, CSTF2T, CSTPP1, CT83, CTBP1, CTBP1-DT, CTNNB1,
CTNNBL1, CTPS1, CTSL, CTU2, CUL4A, CUL7, CWF19L2, CYB561, CYB5D2, CYCS, CYP20A1, CYP51A1, CYP51A1-AS1, CZIB, CZIB-DT, DAB1, DAB2, DAGLB, DAP, DAP-DT, DAP3, DBF4, DBIL5P, DCAF13, DCAF8,
DCK, DCLRE1B, DCLRE1C, DCP1A, DCTN5, DCUN1D2, DCXR, DCXR-DT, DDAH1, DDB1, DDI2, DDIT3, DDIT4-AS1, DDX1, DDX19B, DDX24, DDX25, DDX51, DDX55, DDX56, DDX59, DECR1, DERA, DERL1, DERL2,
DET1, DGAT1, DGAT2, DGCR6L, DHDDS, DHPS, DHRS1, DHRS13, DHX30, DHX40, DHX9, DIABLO, DIDO1, DIP2A, DIPK1A, DLAT, DLD, DLG2, DMAC2L, DMAP1, DNAAF5, DNAH14, DNAI4, DNAI7, DNAJA1,
DNAJA3, DNAJB4, DNAJB9, DNAJC11, DNAJC19, DNAJC6, DNAJC9-AS1, DNLZ, DNM1, DNM1L, DNPH1, DNTTIP1, DOCK7, DOCK7-DT, DPH5, DPH5-DT, DPH7, DPP3, DPY19L4, DPY30, DR1, DRAM1, DRAM2, DRAP1, DRG2,
DROSHA, DSP-AS1, DST, DTL, DTWD1, DUS1L, DUS3L, DUSP16, DUT, DYNC1LI2, DYNC1LI2-DT, DYNLL1, DYNLRB1, DYNLT2, DYRK1B, E2F3, E2F5, E2F6, E4F1, ECD, ECE2, ECI1, ECPAS, EDC4, EDF1,
EDN1, EDRF1, EED, EEF1A1, EEF1D, EEF1G, EEF2, EEFSEC, EFCAB13, EFCAB6, EFCAB6-DT, EFCAB7, EFHD1, EGR1, EIF1, EIF1AD, EIF2A, EIF2B3, EIF2B4, EIF2D, EIF2S3, EIF3B, EIF3D, EIF3E, EIF3F,
EIF3K, EIF3M, EIF4A1, EIF4B, EIF4E2, EIF4G2, EIF4H, ELFN1-AS1, ELOA-AS1, ELP1, ELP3, EMC8, EME2, EMG1, EMG1-1, EML6, EMP2, ENO1, ENPP3, ENSG00000100101, ENSG00000105793, ENSG00000124224, ENSG00000140650, ENSG00000148362, ENSG00000158169,
ENSG00000159216, ENSG00000163602, ENSG00000176933, ENSG00000177738, ENSG00000181222, ENSG00000182621, ENSG00000186301, ENSG00000186448, ENSG00000188002, ENSG00000196295, ENSG00000200084, ENSG00000206828, ENSG00000214189, ENSG00000215154, ENSG00000223635, ENSG00000223653, ENSG00000223745, ENSG00000224032, ENSG00000224505, ENSG00000224647, ENSG00000225138, ENSG00000225173, ENSG00000226200, ENSG00000226419, ENSG00000227540,
ENSG00000228175, ENSG00000228265, ENSG00000228327, ENSG00000228624, ENSG00000228956, ENSG00000229582, ENSG00000229840, ENSG00000229931, ENSG00000230185, ENSG00000231840, ENSG00000232104, ENSG00000233396, ENSG00000233509, ENSG00000233825, ENSG00000234494, ENSG00000236200, ENSG00000237978, ENSG00000238290, ENSG00000240429, ENSG00000240875, ENSG00000244879, ENSG00000245694, ENSG00000245904, ENSG00000245910, ENSG00000245958,
ENSG00000246263, ENSG00000247324, ENSG00000248740, ENSG00000248821, ENSG00000249572, ENSG00000249650, ENSG00000249740, ENSG00000250049, ENSG00000250299, ENSG00000251026, ENSG00000251131, ENSG00000253320, ENSG00000253603, ENSG00000254483, ENSG00000254732, ENSG00000254860, ENSG00000254929, ENSG00000255236, ENSG00000255432, ENSG00000255508, ENSG00000255517, ENSG00000255568, ENSG00000255663, ENSG00000255966, ENSG00000256206,
ENSG00000256500, ENSG00000256966, ENSG00000257135, ENSG00000257379, ENSG00000257800, ENSG00000257818, ENSG00000257830, ENSG00000257839, ENSG00000258017, ENSG00000258101, ENSG00000258186, ENSG00000258457, ENSG00000258704, ENSG00000258815, ENSG00000259132, ENSG00000259347, ENSG00000259424, ENSG00000259467, ENSG00000259522, ENSG00000259786, ENSG00000260000, ENSG00000260281, ENSG00000260493, ENSG00000260608, ENSG00000260735,
ENSG00000261071, ENSG00000261130, ENSG00000261220, ENSG00000261420, ENSG00000261423, ENSG00000261459, ENSG00000261886, ENSG00000262001, ENSG00000262633, ENSG00000262660, ENSG00000262879, ENSG00000263293, ENSG00000263934, ENSG00000264663, ENSG00000266929, ENSG00000266969, ENSG00000267001, ENSG00000267002, ENSG00000267179, ENSG00000267340, ENSG00000267370, ENSG00000267395, ENSG00000267598, ENSG00000268061, ENSG00000268173,
ENSG00000269139, ENSG00000269145, ENSG00000269421, ENSG00000269476, ENSG00000269514, ENSG00000269693, ENSG00000269859, ENSG00000269921, ENSG00000270607, ENSG00000271040, ENSG00000271576, ENSG00000271784, ENSG00000271888, ENSG00000272086, ENSG00000272192, ENSG00000272269, ENSG00000272277, ENSG00000272677, ENSG00000272692, ENSG00000272869, ENSG00000272931, ENSG00000273015, ENSG00000273269, ENSG00000273345, ENSG00000274430,
ENSG00000275674, ENSG00000276057, ENSG00000276087, ENSG00000276664, ENSG00000276784, ENSG00000277108, ENSG00000278013, ENSG00000278144, ENSG00000279075, ENSG00000279453, ENSG00000279602, ENSG00000279799, ENSG00000280128, ENSG00000280440, ENSG00000280916, ENSG00000281010, ENSG00000283023, ENSG00000283208, ENSG00000283321, ENSG00000283352, ENSG00000283515, ENSG00000283577, ENTPD1-AS1, EPB41L5, EPC1,
EPC1-AS1, EPC2, EPCIP-AS1, EPM2AIP1, EPRS1, ERCC6L2, ERCC6L2-AS1, ERI1, ERMARD, ERP29, ERP44, ERRFI1, ESYT1, ETFDH, ETFRF1, ETV3, EXD1, EXD3, EXOC2, EXOC3, EXOSC3, EXOSC4, EXOSC9, EZH1, F12,
FAAP100, FADS1, FADS2, FAF1, FAIM, FAM133B, FAM13A, FAM149B1, FAM174C, FAM20C, FAM217B, FAM227B, FAM228B, FAM229B, FAM234A, FAM24B, FAM76B, FAM89B, FAN1, FANCA, FANCI, FAR1, FASN, FASTKD3, FBRS,
FBXL14, FBXL17, FBXO22, FBXO36, FBXO4, FBXW2, FBXW8, FCHSD2, FEN1, FGD5-AS1, FHIP1A, FHIP1A-DT, FHL2, FIRRM, FKBP15, FKTN, FKTN-AS1, FLYWCH1, FMO5, FNBP4, FNDC3A, FOS, FOSL1, FOSL2, FOXC1,
FOXJ3, FOXK1, FOXK2, FOXRED2, FRA10AC1, FRG1CP, FRS3, FSTL3, FUBP1, FUCA2, FUS, FXN, FZD6, G2E3-AS1, GABPB1, GABPB2, GADD45A, GADD45GIP1, GALK2, GALT, GAPDH, GARS1, GART, GATAD2B, GBA1,
GBA1LP, GCFC2, GCHFR, GCLC, GCLM, GDAP1, GDF15, GDI2, GEMIN4, GEMIN6, GEMIN7, GET4, GFI1B, GGA2, GGACT, GGCT, GGCX, GGNBP2, GIN1, GINS3, GIPC2, GLE1, GLI4, GLMN, GLO1,
GLOD4, GLUD1, GLUD1P2, GLUD1P3, GNAI3, GNAL, GNAO1, GNAO1-DT, GNB2, GNB4, GNG12, GNG5, GNL1, GNL3, GOLGA3, GOLGA7, GOLM2, GOLPH3, GOPC, GORASP2, GOSR2, GOT2, GPAA1, GPHRB, GPN3,
GPR156, GPS2, GRIPAP1, GRK6, GSDME, GSTCD, GTF2H4, GTF2IP12, GTF3C3, GTF3C4, GTF3C5, GTPBP2, GTPBP4, GUCD1, GUSB, GXYLT1, GZF1, H1-2, H1-4, H2AC20, H2AC25, H2AC8, H2AJ, H2AZ2-DT, H2BC11,
H2BC21, H2BC26, H2BC5, H3-3B, H4C16, HASPIN, HAT1, HAX1, HBQ1, HCP5, HDAC2, HDAC4, HDAC4-AS1, HEATR1, HEIH, HEMK2, HERC1, HERPUD1, HERPUD2, HERPUD2-AS1, HEXD, HEXIM1, HEXIM2, HEY1, HIPK3,
HIRA, HIST1H3B, HLCS, HLTF, HM13, HMG20B, HMGA1, HMGB1, HMGB2, HMGXB4, HMOX2, HNRNPA1, HNRNPA2B1, HNRNPAB, HNRNPD, HNRNPDL, HNRNPF, HNRNPH1, HNRNPK, HNRNPU, HOOK2, HOXC13, HPS6, HROB, HS2ST1,
HSD17B11, HSF2BP, HSPA1A, HSPA1B, HSPA1L, HSPD1, HSPE1, HSPE1-MOB4, HTATSF1, HTR5A, HUS1, HYI, HYI-AS1, HYPK, IARS1, IER2, IER3, IFI27L1, IFNAR1, IFNAR2, IFRD1, IFRD2, IFT122, IFT56, IGF2BP2,
IGFBP3, IGHMBP2, IGSF1, IL1RAP, IL5RA, ILK, IMPACT, ING5, INKA2, INO80E, INPPL1, INSIG1, INSIG1-DT, INTS1, INTS12, INTS15, INTS5, INTS7, INVS, IP6K2, IPMK, IPO4, IPO7, IPO8, IPPK,
IQCN, IRAK4, IRF2, IRF2BP2, ISCA1, ISG20, ISY1, ISY1-RAB43, ITGAE, ITGB1, ITGB1-DT, ITGB3BP, ITGB4, IZUMO4, JARID2, JMJD4, JMJD8, JOSD1, JPH1, JPX, JRK, JRKL, JSRP1, JUN, JUNB,
JUND, JUP, KANSL2, KANSL3, KAT14, KBTBD4, KCNC3, KCNMB3, KCNQ4, KCTD10, KCTD15, KDELR2, KDM4A, KDM5A, KHNYN, KHSRP, KIAA1586, KIAA1958, KIAA2013, KIF13A, KIF21A, KIF9, KIFBP, KLC2, KLF4,
KLHDC4, KLHDC9, KLHL18, KLHL20, KLHL42, KLLN, KMT2A, KMT2D, KMT2E, KMT5B, KPNA1, KPNA4, KPTN, KRABD2, KRAS, KRT7, KTI12, L2HGDH, LACTB2, LACTB2-AS1, LAMP1, LANCL2, LBHD1, LEKR1, LEO1,
LETM1, LETMD1, LHX6, LIFR, LIFR-AS1, LIG4, LIMD1, LINC00112, LINC00240, LINC00472, LINC00479, LINC00491, LINC00667, LINC00680, LINC00847, LINC00921, LINC00958, LINC01194, LINC01359, LINC01409, LINC01547, LINC01572, LINC01780, LINC01876, LINC02166,
LINC02226, LINC02236, LINC02352, LINC02482, LINC02777, LINC02872, LINS1, LMBRD2, LNCOC1, LNPEP, LOC100419318, LOC100507250, LOC100996437, LOC101926907, LOC101927609, LOC101927702, LOC101928053, LOC105369147, LOC105371062, LOC105374655, LOC105376944, LOC124900282, LOC124901582, LOC124904154, LOC127814295,
LPCAT1, LRP6, LRRC14, LRRC23, LRRC37A3, LRRC37A6P, LRRC49, LRRC59, LRRC8D, LRSAM1, LSM4, LSS, LTN1, LUC7L, LUC7L3, LY6K, LYPD3, LYPLA1, LYRM2, LZIC, LZTR1, MAD2L1BP, MAF1, MAFA, MAGOHB,
MAIP1, MALAT1, MALSU1, MAN1A2, MAN2C1, MAP4K1, MAP7-AS1, MAPDA, MAPK1IP1L, MAPKAPK5, MAPKAPK5-AS1, MARCHF6, MARF1, MARK4, MARVELD1, MAT2A, MATN1-AS1, MATR3, MAZ, MBD4, MBD6, MBLAC2, MBTD1, MBTPS2, MCL1,
MCM3AP, MCM3AP-AS1, MCM4, MCM7, MCM8-AS1, MCTP2, MCTS1, MCTS2, MCUB, MDM2, MDM4, ME3, MEAF6, MED17, MED23, MED29, MED31, MEIS2, MELTF-AS1, MEPCE, MET, METRN, METTL13, METTL15, METTL18,
METTL25, METTL3, METTL5, MEX3D, MFN1, MFN2, MFSD11, MIER1, MIF4GD, MIF4GD-DT, MINCR, MIR1302-3, MIR17HG, MIR193A, MIR3124, MIR3188, MIR3189, MIR31HG, MIR3913-1, MIR4458HG, MIR4470, MIR4479, MIR4512, MIR4519, MIR4713HG,
MIR5087, MIR5188, MIR548AW, MIR5695, MIR762HG, MIS12, MISP3, MITD1, MKNK2, MKRN2, MKRN3, MKS1, MLF2, MLH1, MLLT3, MMP15, MOB3A, MOB4, MORC2, MPC1, MPDZ, MPV17L, MRFAP1, MRFAP1L1, MRFAP1L2,
MRI1, MRM3, MROH1, MRPL1, MRPL12, MRPL13, MRPL15, MRPL21, MRPL3, MRPL30, MRPL36, MRPL40, MRPL44, MRPL51, MRPL53, MRPS15, MRPS16, MRPS2, MRPS27, MRPS30, MRPS30-DT, MRPS31, MRPS31P5, MRPS33, MRPS34,
MRPS5, MSH4, MSH5, MSH5-SAPCD1, MSL2, MTA2, MTBP, MTCH1, MTCL1, MTDH, MTERF1, MTERF3, MTERF4, MTF2, MTHFD1L, MTHFD2L, MTIF2, MTIF3, MTMR12, MTMR2, MTMR4, MTR, MTRF1L, MTRR, MTX2,
MUC1, MUS81, MUTYH, MXD1, MXD4, MYH9-DT, MYL12-AS1, MYL12B, MYO10, MYO18A, MYO19, MYO9A, MZF1, N4BP2, NAA20, NAA30, NAALADL2, NADK, NADK2, NAE1, NAGK, NAGLU, NAPEPLD, NARF, NARF-AS2,
NAV2, NBN, NBPF1, NBR1, NBR2, NCAPD2, NCBP1, NCBP2, NCBP2AS2, NCBP3, NCK1-DT, NCOA5, NDE1, NDFIP2, NDFIP2-AS1, NDUFA6, NDUFA6-DT, NDUFAB1, NDUFAF1, NDUFB2, NDUFB9, NDUFC2, NDUFC2-KCTD14, NDUFS3, NDUFS5,
NDUFS7, NEAT1, NEDD4, NEK8, NELFB, NEMP2, NEMP2-DT, NET1, NEURL4, NFE2L1, NFE2L1-DT, NFE2L2, NFE2L3, NFIA, NFIX, NFKB2, NFKBIZ, NFYC, NGLY1, NGRN, NHLRC3, NIFK-AS1, NIPBL, NIPSNAP2, NKAIN1,
NKAPD1, NLE1, NME1, NME1-NME2, NME2, NME6, NMNAT1, NMRAL1, NMT1, NOAZFP, NOC4L, NOL12, NOL3, NOL6, NOL7, NOL8, NOP2, NOP9, NOXA1, NPLOC4, NQO1, NQO1-DT, NR1H3, NR2C2, NR4A1,
NR4A2, NRF1, NSD2, NSFL1C, NSL1, NSMAF, NSMCE2, NSMCE4A, NSUN2, NSUN4, NSUN5, NSUN6, NT5C, NUBP1, NUCLEOLIN, NUDC, NUDCD1, NUDCD3, NUDT9, NUF2, NUP107, NUP133, NUP37, NUP54, NUP98,
NUS1, NUTF2, NYAP1, OAZ1, OCIAD1, ODC1, OGFOD3, OMA1, OSBP2, OSMR, OTUD5, OTUD6B, OTUD6B-AS1, OTUD7B, OTULIN, OTULIN-DT, OXCT1, P2RX4, P4HA1, PAF1, PAIP1, PALB2, PAM, PARG, PARGP1,
PARK7, PARPBP, PARVA, PAWR, PAXBP1, PBLD, PBRM1, PBX3, PCBD2, PCBP1, PCBP1-AS1, PCBP2, PCID2, PCIF1, PCLAF, PCMTD2, PCNX4, PCNX4-DT, PCSK6, PDCD10, PDCD2, PDCD6, PDCD6IP, PDE3A, PDE3B,
PDE6D, PDE7A, PDE8A, PDF, PDGFB, PDHX, PDIA3, PDLIM5, PDPR, PDPR2P, PDS5A, PDSS2, PDXDC1, PDXP, PDXP-DT, PEDS1, PEDS1-UBE2V1, PEMT, PER1, PER3, PET117, PEX2, PEX3, PFKM, PFN4,
PGAP2, PGBD1, PGM1, PHAF1, PHB2, PHF20, PHF21A, PHIP, PHKA2, PHKB, PHLDA1, PHTF1, PIERCE1, PIEZO1, PIGB, PIGBOS1, PIGC, PIGG, PIGK, PIGO, PIGO-AS1, PIGP, PIGW, PIGZ, PIH1D2,
PIK3R2, PIK3R3, PIM3, PIP4K2A, PIP5K1B, PITHD1, PJVK, PKM, PKN2, PLAGL2, PLCB2, PLEC, PLEKHG4, PLK2, PLLP, PLPP6, PMS2, PMS2CL, PNPLA8, PNPO, PNRC1, PNRC2, POC1A, POFUT1, POGLUT3,
POLA1, POLDIP3, POLE4, POLG2, POLR2D, POLR2H, POLR2L, POLR2M, POLR3B, POLR3G, POU6F2, PPA1, PPA2, PPIA, PPIB, PPIF, PPIP5K2, PPM1A, PPP1CA, PPP1R18, PPP2R3B, PPP3CC, PPP5C, PQBP1, PRANCR,
PRDX2, PREPL, PRKAB2, PRKACB, PRKCE, PRKD2, PRKDC, PRKRA, PROSER1, PRPF3, PRR13, PRR3, PRR4, PRRC2A, PRRT3-AS1, PRTG, PSCA, PSMA1, PSMB6, PSMC4, PSMD3, PSMD6, PSMD8, PSMF1, PSMG3,
PSMG3-AS1, PSTK, PTCH1, PTDSS1, PTEN, PTGER4, PTMA, PTPN11, PTPN21, PTPRS, PUF60, PUS3, PUS7L, PVT1, PXYLP1, PYCR1, QSER1, RAB11A, RAB1A, RAB22A, RAB26, RAB27A, RAB30, RAB30-DT, RAB4A,
RAB4A-AS1, RABEP1, RABGGTA, RACK1, RAD1, RAD17, RAD23A, RAD51C, RAD52, RAD9B, RALGAPA1, RALGAPA1P1, RALY, RAN, RANBP2, RANBP9, RAP2A, RAPGEF3, RASAL2, RASAL2-AS1, RASSF8, RASSF8-AS1, RAVER2, RBBP7, RBL1,
RBM12, RBM12B, RBM12B-DT, RBM14, RBM14-RBM4, RBM15, RBM15-AS1, RBM25, RBM3, RBM33, RBM33-DT, RBM34, RBM4, RBM7, RCC1, RCC2, RCL1, RCOR1, RCOR3, RDH10, RECQL4, RELT, REPIN1, RERE, REXO2,
REXO4, RFWD3, RFX3, RGL2, RGMB-AS1, RGS2, RGS5, RHCE, RHOB, RHOT2, RIC8A, RIC8B, RICTOR, RIOK1, RIOK2, RIPK1, RMI1, RMP24, RN7SKP114, RN7SKP175, RNA5SP18, RNASEH2C, RNF103, RNF103-CHMP3, RNF111,
RNF130, RNF135, RNF139, RNF139-DT, RNF166, RNF213, RNF216, RNF227, RNF6, RNF7, RNU4ATAC, RNU5E-6P, RNU6-1, RNU7-1, RNVU1-21, RNVU1-34, ROR1, RP9P, RPA2, RPAP2, RPL12, RPL13, RPL13P5, RPL23A, RPL23AP72,
RPL23AP79, RPL31, RPL36, RPL37, RPL5, RPL6, RPL7, RPL7AP4, RPL8, RPLP1, RPS15A, RPS15AP11, RPS16, RPS17, RPS20, RPS23, RPS26, RPS27A, RPS27AP4, RPS5, RPS6KL1, RPS7, RPS9, RPSA, RRAS2,
RRM2B, RRN3, RRP1B, RRP8, RSAD1, RTEL1, RTEL1-TNFRSF6B, RUSC2, RWDD1, SACK1E, SAE1, SAFB, SAFB2, SARAF, SART1, SAV1, SAXO5, SBDS, SBF2, SBK1, SCAF1, SCAMP5, SCRIB, SDF2L1, SDF4,
SEC22B, SEC23B, SEC24B, SEC31A, SECISBP2, SEH1L, SELENOF, SELENOH, SELENOS, SENP1, SENP8, SEPTIN11, SERINC4, SERP1, SERPINB1, SERPINI1, SESN2, SETD5, SF3A3, SF3B6, SFR1, SFT2D2, SGMS1, SGTA, SH2B1,
SH3BP5L, SHARPIN, SIGMAR1, SIKE1, SIL1, SIRT1, SIX2, SKP2, SLC11A2, SLC12A6, SLC16A1, SLC20A2, SLC25A10, SLC25A21, SLC25A3, SLC25A32, SLC25A40, SLC27A5, SLC31A1, SLC33A1, SLC33A2, SLC35A3, SLC35B2, SLC35B3, SLC36A4,
SLC38A1, SLC38A2, SLC38A2-AS1, SLC39A13, SLC39A3, SLC41A1, SLC44A1, SLC48A1, SLC60A2-DT, SLC7A5, SLC7A5P1, SLC7A6, SLC9A3-OT1, SLC9B2, SLC9D1, SLCO1A2, SLCO4A1, SLFN5, SLFNL1, SLX9, SMAD3, SMCHD1, SMDT1, SMG1P1, SMG1P3,
SMG5, SMG7, SMG7-AS1, SMIM13, SMIM15, SMIM19, SNAI1, SNAP23, SNAP47, SNAPC5, SNHG11, SNHG16, SNHG17, SNHG19, SNHG29, SNHG3, SNHG7, SNORA13, SNORA57, SNORD118, SNORD13, SNORD42B, SNORD49A, SNORD54, SNORD60,
SNORD95, SNRNP200, SNRPB, SNRPB2, SNRPD1, SNRPD3, SNUPN, SNX12, SNX16, SNX17, SNX19, SON, SOS1, SOX2-OT, SP140L, SPAG1, SPAG7, SPATA1, SPC25, SPG21, SPIN1, SPRED1, SPRY2, SQSTM1, SRCAP,
SRD5A1, SREK1, SRP19, SRP54, SRP9, SRSF11, SRSF2, SRSF6, SRSF7, SRSF9, SSB, SSBP1, SSBP2, SSBP4, SSR1, ST20, ST20-MTHFS, ST3GAL1, ST3GAL3, STAG1, STAG1-DT, STARD7, STK25, STKLD1, STMN3,
STOML2, STRN3, STX10, STX16, STX16-NPEPL1, STX18, STX18-AS1, STX6, SUGCT, SUGT1P1, SUGT1P4-STRA6LP, SUGT1P4-STRA6LP-CCDC180, SUMF2, SUMO3, SUPT3H, SUPT5H, SURF4, SYBU, SYCE2, SYCP2, SYDE2, SYT5, TACO1, TAF10, TAF13,
TAF15, TAF1D, TAF5, TAF7, TAF9, TAFAZZIN, TAOK2, TARDBP, TARS1, TASOR, TASOR2, TATDN1, TATDN3, TBC1D23, TBC1D31, TBC1D8, TBK1, TCAM1P, TCEA1, TCF25, TCTN1, TDP2, TEAD4, TEFM, TENT4A,
TEX14, TEX22, TEX30, TFAP2A, TFAP4, TFCP2, TFDP1, TGDS, TGS1, THAP10, THAP5, THAP9-AS1, THEM6, THUMPD2, THUMPD3-AS1, TIGD1, TIGD2, TIGD5, TIGD7, TIMM10B, TIMM17B, TIMM23, TIMM23B, TINF2, TJP3,
TKFC, TLCD1, TLCD3A, TM2D3, TM9SF3, TMA16, TMBIM6, TMCO1, TMED1, TMED5, TMEM116, TMEM126B, TMEM127, TMEM132A, TMEM167B, TMEM177, TMEM179B, TMEM186, TMEM216, TMEM222, TMEM242, TMEM258, TMEM263, TMEM263-DT, TMEM267,
TMEM268, TMEM41A, TMEM68, TMEM70, TMEM79, TMEM9B, TMPO, TMPO-AS1, TMPOP2, TMSB4X, TMTC3, TNPO3, TOB2, TOE1, TOMM5, TOMM6, TOMM7, TONSL, TOP2B, TOP3B, TOR1AIP1, TP53BP2, TP53RK, TPI1P2, TPM1,
TPM4, TRABD-AS1, TRAF2, TRAF7, TRAM1, TRAM2, TRAM2-AS1, TRAPPC5, TRDMT1, TRIM24, TRIM52, TRIM59, TRIM59-IFT80, TRIM71, TRIO, TRIP12, TRIP13, TRIP4, TRMO, TRMT10C, TRMU, TRNT1, TRPC4AP, TSC1, TSEN15,
TSEN2, TSKU, TSKU-AS1, TSLIG3B, TSN, TSPAN10, TSPAN4, TSSK3, TSTD2, TTC13, TTC14, TTC14-DT, TTC23, TTC27, TTC3, TTC33, TTF2, TTI2, TUBA1B, TUBA1C, TUBB, TUBB4B, TUBE1, TUBGCP3, TUG1,
TUT1, TVP23B, TWF1, TXNDC5, TXNL1, TYMP, TYMS, TYW1, TYW5, U2SURP, U2SURP-AS1, UBAC2, UBAC2-AS1, UBALD1, UBAP2, UBB, UBC, UBE2B, UBE2Q1, UBE2V2, UBE3B, UBR1, UBTF, UBXN2A, UCP2,
ULK3, UNC5B, UQCC3, UQCC6, USB1, USF1, USP1, USP22, USP24, USP30, USP36, USP4, USP46, USP48, USP54, USP7, USPL1, UTP11, UTP14A, UTP15, UTP25, UTP3, UTP4, VAMP8, VANGL1,
VARS2, VCL, VGF, VHL, VPS13B, VPS13B-DT, VPS16, VPS28, VPS29, VPS36, VPS51, VPS9D1, VRK1, VRK2, VRK3, VWA8, VWA8-AS1, WARS1, WARS2, WARS2-AS1, WASHC5, WBP2, WDR11, WDR11-DT, WDR24,
WDR25, WDR31, WDR36, WDR43, WDR47, WDR7, WDR70, WDR77, WDR90, WEE1, WEE2-AS1, WFDC3, WNK1, WRAP53, WRNIP1, XBP1, XKR9, XPOT, XXYLT1, YAE1, YAE1-DT, YAP1, YBEY, YBX3, YIF1B,
YKT6, YPEL1, YTHDF3, YWHAZ, YY1AP1, Z93930.2, ZBED5, ZBED6, ZBTB12, ZBTB22, ZBTB35, ZBTB4, ZBTB45, ZC3H10, ZC3H11A, ZC3H12C, ZC3H15, ZC3H3, ZC3H6, ZC3HAV1L, ZCCHC2, ZCCHC4, ZCCHC7, ZCWPW1, ZDHHC4,
ZEB1, ZEB1-AS1, ZER1, ZFAND1, ZFP64, ZFP69, ZFP69B, ZFR, ZFX, ZFX-AS1, ZFYVE27, ZHX1, ZHX1-C8orf76, ZKSCAN2, ZKSCAN2-DT, ZMAT2, ZNF106, ZNF12, ZNF16, ZNF165, ZNF181, ZNF200, ZNF219, ZNF22-AS1, ZNF23,
ZNF239, ZNF24, ZNF248, ZNF250, ZNF251, ZNF253, ZNF263, ZNF271P, ZNF276, ZNF280D, ZNF286A, ZNF311, ZNF319, ZNF32, ZNF326, ZNF34, ZNF350, ZNF354B, ZNF394, ZNF408, ZNF417, ZNF431, ZNF446, ZNF451, ZNF460,
ZNF460-AS1, ZNF470, ZNF470-DT, ZNF473, ZNF485, ZNF517, ZNF518A, ZNF529, ZNF529-AS1, ZNF540, ZNF542P, ZNF544, ZNF555, ZNF57, ZNF571-AS1, ZNF580, ZNF581, ZNF584, ZNF594, ZNF594-DT, ZNF609, ZNF614, ZNF622, ZNF623, ZNF628,
ZNF638, ZNF644, ZNF669, ZNF701, ZNF706, ZNF721, ZNF74, ZNF747, ZNF749, ZNF75A, ZNF76, ZNF770, ZNF775, ZNF776, ZNF783, ZNF786, ZNF8-DT, ZNF808, ZNF862, ZNF91, ZNHIT6, ZNRF2, ZSCAN12, ZSCAN16-AS1, ZSCAN30,
ZSCAN31, ZSCAN5A, ZSCAN9, ZSWIM5, ZZEF1, ZZZ3
